Organism: Homo sapiens
Source: KEA3, prePPI library
Content: binding partners predicted by PrePPI

Interacting proteins (75):
ANKRD65, ASB10, AURKA, BRSK1, CAMK2B, CAMKK1, CCNB1, CDC42BPG, CDK5R1, CDK5R2, CDKL2, CIT, CSNK1G1, CSNK1G2, DAPK1, DAPK2, DAPK3, DCLK2, DMPK, DYRK1B, EPHA10, ERN2, FGFR4, GRB2, GRK1,
GSK3A, KALRN, LIMK1, LNX1, LTK, MAP3K10, MAP3K2, MAP3K21, MAPK15, MAPK4, MARK2, MARK4, MAST2, MAST4, MATK, MYO3A, NEK10, NEK8, NEK9, NIM1K, NRK, OBSCN, PAK2, PAK4, PDPK1,
PIK3R4, PKN3, PLK5, PNCK, PRKACG, PRKAR2A, PRKAR2B, PRKCE, PRKD2, PSKH2, RABEP1, ROCK1, ROCK2, SGK2, SIK1, SNRK, SPEG, SRMS, STK11, STK32C, TNNI3K, TRIO, TSSK6, TTBK1, WNK2

Kinase: HUNK (hormonally up-regulated Neu-associated kinase)
